Organism: Sus scrofa
Source: Gene Ontology annotations
Aspect: molecular function
Further genes annotated only to more specific terms: 345
Evidence codes: IBA biological aspect of ancestor; IEA electronic annotation; ISS sequence or structural similarity

Genes annotated directly (4):
- MACC1 (MET transcriptional regulator MACC1): enables, IBA
- MYOD1 (myogenic differentiation 1): enables, IEA; ISS
- MYOG (myogenin): enables, IEA; ISS
- SOX10 (SRY-box transcription factor 10): enables, ISS

Genes annotated directly: enables, IEA (15):
- MEN1 (menin 1)
- PPARA (peroxisome proliferator activated receptor alpha)
- IRF3 (interferon regulatory factor 3)
- E2F5 (E2F transcription factor 5)
- HDAC5 (histone deacetylase 5)
- FOXC2 (forkhead box C2)
- NKX2-5 (NK2 homeobox 5)
- HSF5 (heat shock transcription factor 5)
- E2F1 (E2F transcription factor 1)
- NR5A1 (nuclear receptor subfamily 5 group A member 1)
- TBX6 (T-box transcription factor 6)
- MLXIPL (MLX interacting protein like)
- BNC1 (basonuclin zinc finger protein 1)
- GATA4 (GATA binding protein 4)
- HIF1A (hypoxia inducible factor 1 subunit alpha)

GO term: DNA-binding transcription activator activity
A DNA-binding transcription factor activity that activates or increases transcription of specific gene sets.
Identifier: GO:0001216
Parent terms: is a DNA-binding transcription factor activity
Child terms with annotated genes: DNA-binding transcription activator activity, RNA polymerase II-specific (356)
